Organism: Homo sapiens
Source: Enrichr library Rare Diseases AutoRIF Gene Lists
Set type: genes associated with a disease
Resource: https://amp.pharm.mssm.edu/geneshot/

Genes (27):
BAD CAST CCS CELSR3 CHAD CIC CPO GAN HP IAPP ISL1 KIT KLHL27 MAK MTHFR NPY PGP POLE POR SACS SF1 SLC20A1 SMS SRY STRAP
TP63 VIP

Gene list: Cloacal exstrophy
